# Purvalanol B

Organism: Homo sapiens
Source: DSigDB
Evidence: Therapeutic Target Database

Inhibitor (6):
- CDK4 (cyclin dependent kinase 4)
- CDK2 (cyclin dependent kinase 2)
- MAPK1 (mitogen-activated protein kinase 1)
- MAPK3 (mitogen-activated protein kinase 3)
- CDK1 (cyclin dependent kinase 1)
- CDK5 (cyclin dependent kinase 5)

Agonist (1):
ADRB3

Drug s (1):
ADRB3
